Organism: Mus musculus
Source: Enrichr library MGI Mammalian Phenotype Level 4 2024
Set type: genes associated with a phenotype
Resource: http://www.informatics.jax.org/

Genes (24):
- Dcaf12 (DDB1 and CUL4 associated factor 12)
- Rnf128 (ring finger protein 128)
- Arpc1b (actin related protein 2/3 complex, subunit 1B)
- Nup210 (nucleoporin 210)
- Cxcr2 (C-X-C motif chemokine receptor 2)
- Klk10 (kallikrein related-peptidase 10)
- Gda (guanine deaminase)
- Copa (coatomer protein complex subunit alpha)
- Cpm (carboxypeptidase M)
- Prdm14 (PR domain containing 14)
- Pepd (peptidase D)
- Spred1 (sprouty protein with EVH-1 domain 1, related sequence)
- Cog6 (component of oligomeric golgi complex 6)
- Sik3 (SIK family kinase 3)
- Ydjc (YdjC homolog (bacterial))
- Krt1 (keratin 1)
- Cnpy2 (canopy FGF signaling regulator 2)
- Churc1 (churchill domain containing 1)
- Bach2 (BTB and CNC homology, basic leucine zipper transcription factor 2)
- Ppp3cb (protein phosphatase 3, catalytic subunit, beta isoform)
- Nub1 (negative regulator of ubiquitin-like proteins 1)
- Cobl (cordon-bleu WH2 repeat)
- Psmb11 (proteasome (prosome, macropain) subunit, beta type, 11)
- Tnfaip3 (tumor necrosis factor, alpha-induced protein 3)

Gene list: Increased Effector Memory T-helper Cell Number MP:0013772
